GO term: carbon dioxide transmembrane transport
Species: Gallus gallus
Database: Gene Ontology annotations
Description: The process in which carbon dioxide (CO2) is transported across a membrane.
Identifier: GO:0035378
Synonyms: carbon dioxide membrane transport
Parent terms: is a carbon dioxide transport; is a transmembrane transport
Aspect: biological process
Evidence codes: IBA biological aspect of ancestor; IEA electronic annotation

Genes annotated directly (4):
- AQP1 (aquaporin 1): involved in, IBA; IEA
- RHAG (Rh associated glycoprotein): involved in, IEA
- RHBG (Rh family B glycoprotein): involved in, IEA
- RHCG (Rh family C glycoprotein): involved in, IEA
